Organism: Homo sapiens
Source: DSigDB
Evidence: text mining of abstracts

Genes named with it (25):
- ABCA1 (ATP binding cassette subfamily A member 1): PMID 23997805, 23438069, 22057277, 21165344, 24751363
- ABCC2 (ATP binding cassette subfamily C member 2): PMID 22453052, 22453052, 20719938, 20719938, 22057277, 23272261
- CD86 (CD86 molecule): PMID 20417223, 20457211, 24136171, 20711262, 21163322, 20488241
- CDT1 (chromatin licensing and DNA replication factor 1): PMID 24058374, 23272261, 23272261, 21342117, 21342117, 24685904
- CHST2 (carbohydrate sulfotransferase 2): PMID 21172301, 22849615, 19959275, 23785063, 23409838, 23409838
- DECR1 (2,4-dienoyl-CoA reductase 1): PMID 22980862, 23234146, 23477155, 22057277, 24716714
- GLI2 (GLI family zinc finger 2): PMID 21628959, 24136171, 21780211, 21163322, 23991114
- GPX1 (glutathione peroxidase 1): PMID 20034460, 23289270, 20196151, 20558743, 22594583
- GSTK1 (glutathione S-transferase kappa 1): PMID 22144728, 21028940, 21205172, 24411446, 24100211, 22105666
- IGHV3-16 (immunoglobulin heavy variable 3-16 (non-functional)): PMID 21520986, 22446016, 24889263, 24892084, 23827461, 23827461
- IL10 (interleukin 10): PMID 23717095, 20170497, 24096935, 21281978, 22834904, 23211659
- IL13 (interleukin 13): PMID 24030647, 21511060, 21780211, 22988890, 21762765, 24337259
- IL27 (interleukin 27): PMID 23614785, 24096935, 21281978, 21281978, 21569105, 23211659
- IL4 (interleukin 4): PMID 21284261, 23717095, 21963561, 22564174, 22564174, 21500561
- IL5 (interleukin 5): PMID 21854164, 24526290, 21780211, 21569105, 23211659
- IL6 (interleukin 6): PMID 23950588, 21186415, 21780211, 21281978, 21281978
- MPO (myeloperoxidase): PMID 23950588, 22222559, 22290868, 23803169, 21736528, 23409838
- NELFCD (negative elongation factor complex member C/D): PMID 22222559, 24418720, 20732381, 21672052, 21281978, 21569105
- OPTN (optineurin): PMID 20417223, 20170497, 23997805, 24136171, 21780211
- PRDX5 (peroxiredoxin 5): PMID 22036013, 21184825, 21795991, 22025239, 20558743
- SERPINA1 (serpin family A member 1): PMID 21028940, 21520986, 24058374, 22401947, 22401947, 23827461
- SLC26A1 (solute carrier family 26 member 1): PMID 23234146, 23477155, 20638746, 20805291, 20805291
- SLC7A1 (solute carrier family 7 member 1): PMID 22398128, 20951580, 20196151, 22594583, 21184666, 21571509
- TNF (tumor necrosis factor): PMID 21963561, 21114026, 22564174, 21736528, 20417223, 20170497
- TXN (thioredoxin): PMID 22398128, 20332021, 21184825, 21184825, 21795991, 22202674

Compound: 1-chloro-2,4-dinitrobenzene
